Gene set: ulcers
Species: Homo sapiens
Database: Harmonizome dataset GeneRIF Biological Term Annotations
Set type: biological term
Association: gene-biological term associations from literature-supported statements describing functions of genes
Measurement: association by literature curation

Genes (54):
- ACKR1 (atypical chemokine receptor 1 (Duffy blood group))
- BDKRB1 (bradykinin receptor B1)
- BDKRB2 (bradykinin receptor B2)
- CALCA (calcitonin related polypeptide alpha)
- CCL5 (C-C motif chemokine ligand 5)
- CDH2 (cadherin 2)
- CRP (C-reactive protein)
- CXCL8 (C-X-C motif chemokine ligand 8)
- DEFA1 (defensin alpha 1)
- DEFA3 (defensin alpha 3)
- DEFB4A (defensin beta 4A)
- DPP4 (dipeptidyl peptidase 4)
- F13A1 (coagulation factor XIII A chain)
- F2 (coagulation factor II, thrombin)
- FGF2 (fibroblast growth factor 2)
- FGFR1 (fibroblast growth factor receptor 1)
- FGFR2 (fibroblast growth factor receptor 2)
- FLT1 (fms related receptor tyrosine kinase 1)
- GJA1 (gap junction protein alpha 1)
- HGF (hepatocyte growth factor)
- HSPA1L (heat shock protein family A (Hsp70) member 1 like)
- HSPA2 (heat shock protein family A (Hsp70) member 2)
- IFN1@ (interferon, type 1, cluster)
- IL1B (interleukin 1 beta)
- IL33 (interleukin 33)
- KDR (kinase insert domain receptor)
- LACRT (lacritin)
- LEP (leptin)
- LEPR (leptin receptor)
- MET (MET proto-oncogene, receptor tyrosine kinase)
- MIF (macrophage migration inhibitory factor)
- MME (membrane metalloendopeptidase)
- MMP7 (matrix metallopeptidase 7)
- MMP9 (matrix metallopeptidase 9)
- MUC5AC (mucin 5AC, oligomeric mucus/gel-forming)
- MX1 (MX dynamin like GTPase 1)
- NEWENTRY
- PCNA (proliferating cell nuclear antigen)
- PDGFA (platelet derived growth factor subunit A)
- PDGFRA (platelet derived growth factor receptor alpha)
- PDGFRB (platelet derived growth factor receptor beta)
- PEPD (peptidase D)
- PLA2G7 (phospholipase A2 group VII)
- PROM1 (prominin 1)
- PTGS1 (prostaglandin-endoperoxide synthase 1)
- TAP2 (transporter 2, ATP binding cassette subfamily B member)
- TCF7L2 (transcription factor 7 like 2)
- TGFB1 (transforming growth factor beta 1)
- TIMP1 (TIMP metallopeptidase inhibitor 1)
- TIMP3 (TIMP metallopeptidase inhibitor 3)
- TMSB4X (thymosin beta 4 X-linked)
- TNF (tumor necrosis factor)
- TNFSF10 (TNF superfamily member 10)
- VEGFA (vascular endothelial growth factor A)
